Set: Bronchitis
Species: Homo sapiens
Database: Enrichr library PheWeb 2019
Set type: genes mapped to variants associated with a trait
Resource: http://pheweb.sph.umich.edu/

Genes (25):
ADRA1A, ANAPC4, APOL4, CA8, CDRT4, DACH2, DAGLB, ERG, ESRRG, FBXO45, FNDC3B, GPC5, HLA-B, KDELR2, LDLRAD3, MYLK4, PAK2, PLCB1, RAC1, RNLS, SETD3, SLC27A6, SPAG17, TANC2, TENT5C
